Organism: Mus musculus
Source: MSigDB 2026.2.Mm, GO molecular function

Members (9):
- Amelx (amelogenin, X-linked)
- Atp1a1 (ATPase, Na+/K+ transporting, alpha 1 polypeptide)
- Atp1a2 (ATPase, Na+/K+ transporting, alpha 2 polypeptide)
- Capn3 (calpain 3)
- Pdxk (pyridoxal (pyridoxine, vitamin B6) kinase)
- Scn8a (sodium channel, voltage-gated, type VIII, alpha)
- Slc34a2 (solute carrier family 34 (sodium phosphate), member 2)
- Slc6a4 (solute carrier family 6 (neurotransmitter transporter, serotonin), member 4)
- Tdg (thymine DNA glycosylase)

Gene list: GOMF_SODIUM_ION_BINDING
sodium ion binding
Exact source: GO:0031402
